# PMC1273632-gb-2005-6-8-r65-S1.xls-Suppl Table 1A Up-regulated-Unnamed 1

Organism: Homo sapiens
Source: Enrichr library Rummagene signatures
Set type: gene sets mined from supplementary tables of open-access papers
Resource: https://rummagene.com/

Labelled up (357):
EIF5AL1, RPL31, CCT8, TYMS, CTPS1, CKS2, FABP5, MCM6, RPL19, HNRNPM, MRPL12, GSPT1, RFC4, R3HDM1, NME1, PCNA, FOXM1, POLR2H, PYHIN1, HNRNPCL2, AHCY, SNRPC, MTHFD1, PSMA6, EIF2S1,
NONO, FAM216A, PSMA5, UBE2D3, PRDX1, PABPC3, HSD17B10, PMPCA, NDUFA9, XPO1, RAE1, EWSR1, TK1, NDUFS1, MYBL2, GTF2E2, AIMP2, TIMM17A, DNTTIP2, TAF9, TFDP3, RAD9A, MTHFD2, CUL1, HSPA5,
MRPL23, FH, ILF2, SNRPA, HNRNPCL1, DNMT1, PSMB1, DEK, HNRNPC, NDUFV2, MRPS12, KHDRBS1, SNRPG, SLC25A5, PSMD1, ATP5F1C, PSMC2, RPS10, TXN, SSB, PABPC1, SNRPD2, ATP5PB, H2AZ1, PYCR1,
MAD2L1BP, OXA1L, ASNS, CLNS1A, ARF6, IRAK1, HNRNPA2B1, FABP5P3, SDHB, NASP, HSP90AA4P, HDAC1, ATP5MC3, HMGN1, HMGB2, BOP1, CKAP5, VAMP7, CCT5, SETSIP, RPL14, RAD23A, RANBP1, RPS5, MCM7,
COPS5, MCM3, NARS1, UBAP2L, DAP3, SNRPGP15, POLR2J, HMGN3, CYCS, NAE1, HNRNPA1L3, COX7A2, PSMA2, PPP1CC, FARSA, POPDC2, TXNRD1, CCT4, YBX1, UBE2I, RBBP7, HSPH1, SRSF3, MCM2, RPL27,
DUT, KPNA2, VBP1, HINT1, RRS1, RPL36AL, PGAM4, NUTF2, TFAM, NCBP2, SLBP, HSPA4, RPL36A, POLR2B, NMT1, SLC20A1, UBE2S, ATP5PO, DNAJA1, P4HA1, DPM1, POLR2J2, UQCRHL, DHPS, DGUOK,
ERH, LSM1, ANP32A, RPN2, RPS2, NOLC1, TCP1, EBNA1BP2, SET, MRPL58, VDAC1, GTF3C2, NUP205, HSPA9, GCLM, ITPR3, PARP1, UBE2L5, DDX18, SF3A3, MYCBP, THOP1, UBE2L3, COX7B, HNRNPA1L2,
LMNB2, HNRNPF, SNAPC1, HNRNPA1, CCT6A, CDKN3, MRPL3, PHB2, HDAC2, EIF5A, ILF3, PSMC6, PNN, ETFA, ANP32CP, TOP2A, EXOSC10, HNRNPU, EIF2S2, RPL4, IARS1, YWHAZ, TIAL1, UCHL3, TSN,
PRPS1, TFRC, DDX21, DDX39A, HSPD1, HSPE1, EIF4G1, RARS1, SMC1A, BZW1, RABGGTB, U2AF1, COX7A2P2, CCNH, POLD2, DLST, NUP62, SRP19, DNAJC2, CENPF, TAF12, PSMB7, PSMB2, CARS1, GAPDH,
TSFM, GGH, FBL, TRIP13, PDHA1, GCSH, EIF3F, GSS, KIF2C, ATP5PF, ARPC1B, RSU1, DARS1, SRP72, GLO1, PRDX3, RAD21, TUBG1, CHAF1A, SUMO2, MELK, UBE2D2, CCNA2, RCC1, EMG1,
SSRP1, GTF2A2, PSMA1, UBE2NL, SUMO1, SNRPD3, H2AX, SRP9, ODC1, HEXB, PCLAF, SEC13, PSMA3, EIF3B, CSE1L, CLPP, PSMD14, CDC20, PGK1, UBE2N, PKMYT1, POLR2K, RCN2, TRAP1, ADK,
SRPK1, RPS21, ATP5F1D, SLC7A5, CDC123, TFDP1, RALY, TUBB, UQCRH, RPA1, ERP29, EIF4A3, MNDA, PLK1, UQCRC2, PPP2R5C, KPNB1, PGD, CDC16, TKT, RRM1, FOSL1, MPHOSPH6, TRA2B, SHMT2,
DRAP1, APEX1, EED, CD70, PSMC3, EIF5, CTSC, YWHAB, SSBP1, FADD, VDAC2, PPP6C, AP3S1, SEC61B, PPP4C, EIF4A1, HPRT1, ZNHIT3, PGAM1, PRMT1, NCBP2L, ATP1B3, NMU, NAP1L1, TOP1,
PWP1, PSMB4, FAM3C, RPP30, SEM1, HSP90AA1, PCCB, POLR2J3, SLC1A5, CBX1, PKM, COX5A, LDHA, SNW1, ELOC, UNG, PSMB3, CCNB1, SNRPF, NUP153, CCT3, PAICS, CBX3, KARS1, ANP32B,
SNRPA1, HNRNPCL4, G3BP1, EIF4H, SLC35B1, IMMT, ENO1

Study: PMC1273632
